Disease: ulcer of lower limbs
Species: Rattus norvegicus
Database: Alliance of Genome Resources disease annotations
Description: A chronic ulcer of skin where the ulcer is not a decubitus ulcer.
Identifier: DOID:8529
Synonyms: Ulcer of ankle; Ulcer of calf; Ulcer of heel and midfoot; Ulcer of thigh
Parent terms: is a chronic ulcer of skin
Evidence codes: IEA electronic annotation

Associated genes (1):
- Fgfr2 (fibroblast growth factor receptor 2): implicated via orthology, IEA based on FGFR2 (Hsa)
